Organism: Mus musculus
Source: RegNetwork

Targets (11):
Hdac4, Hdac11, Hdac6, Hdac1, Hdac2, Hdac9, Hdac10, Hdac3, Hdac5, Hdac8, Hdac7

Regulator: Hist1h2bh (H2B clustered histone 9)
